Organism: Candida albicans SC5314
Source: Candida Genome Database phenotype annotations

Genes whose perturbation gives this phenotype (2):
- ERG24 (delta(14)-sterol reductase): null, homozygous diploid, classical genetics PMID:26231054
- ERG2 (C-8 sterol isomerase): null, homozygous diploid, classical genetics PMID:26231054

Phenotype: resistance to chemicals: decreased (cis-fenpropimorph)
Parent terms: is a resistance to chemicals: decreased
